# peritoneum

Organism: Homo sapiens
Source: Harmonizome dataset TISSUES Text-mining Tissue Protein Expression Evidence Scores
Set type: tissue
Association: protein-tissue associations from automated text-mining of biomedical literature
Measurement: association by text-mining

The smooth transparent serous membrane that lines the cavity of the abdomen of a mammal and is folded inward over the abdominal and pelvic viscera. (BRENDA Tissue and Enzyme Source Ontology, BTO_0001472)

Genes (961):
ALB, TNF, CD4, CRPPA, CD79A, CRP, PTH, IL6, IL1B, INS, TGFB1, B2M, MPO, CD5, ITGAM, KLHL27, IL2, CCL2, TF, IL10, PLG, CDH1, PLAT, ITGAE, ICAM1,
CALB2, FOXP3, MSLN, FN1, ALPG, ALPL, ALPP, TAC1, EPO, BRCA1, TLR4, VEGFA, KRT20, FTL, CD86, FTH1, SOD2, KNG1, SELP, AQP1, SELL, IL4, ACE, THY1, SMUG1,
TTR, ZNF135, MMP2, PTGER4, SERPINC1, SERPINE1, TP53, PLA2G1B, WT1, CD44, MMP9, CD34, KRT7, F2, LEP, MADCAM1, CXCL8, CSN1S1, GUSB, C5AR1, TSPO, TLR2, IL1A, ATP2C1, BRCA2,
CSF2, CMA1, CAT, PIK3CG, APOB, HBA2, KIT, CD19, PCLAF, LYZ, ADA, APOLD1, HBA1, AFP, MYD88, RDH11, TIMP1, NCAPD2, PLAU, PTGS2, ALOX5, PDGFRA, CD40, ERBB2, ACP3,
F3, NOS2, CD68, CPA3, ENO2, SST, VCAM1, PAF1, MIF, AHSG, IFNA1, CD69, HDC, GCG, NCAPD3, IL5, GPX5, CXCL1, GPX4, GOT2, GPX1, IGF1, KRT5, NRAS, SELE,
LPA, DECR1, CCL3, GOT1, ITGA4, CCR7, CCN2, KRAS, KRTAP1-3, PTPRC, VWF, MUC16, EGFR, KRTAP1-1, CCL25, HRAS, HPR, HP, PGR, CCR2, PTGDS, PCNA, IGHV1-2, ITGA2, CCL5,
CD80, MUC2, F8, EDN1, GC, EWSR1, CXCL10, RAG2, CALCA, PDPN, PROS1, SERPINB3, ITGAL, HMGB1, CCL13, TIMP2, CDKN2A, ESR1, KNTC1, CASP3, F5, NOS3, NGF, LTF, THBD,
TLR9, MGAM, AKT1, TXNL1, NPPA, REN, APOA1, CXCL12, PPARGC1B, MET, MMP1, TRIAP1, CXCR2, CCR1, EPX, IL27RA, FGF2, GNRH1, SMAD2, CCR5, NOM1, NELFCD, BCKDHA, CDH2, FASLG,
APOE, COL18A1, ZNF35, FGF23, NTS, IL17A, NCAM1, IL1RN, PER1, VIP, SYP, GJB6, CXCR3, MRC1, AGXT, IL32, VEGFC, ANO1, MEFV, EPCAM, BCR, HPSE, MUC5B, CD99L2, EDA,
IL3, PAX8, AMBP, FUT4, HLA-B, LTBR, GRP, GHRL, AK5, POMC, NOD2, TRPC7, TBP, NPY, PIDD1, CTLA4, CXCL2, CXCL13, NPS, ESAM, MTOR, AGER, IFNA2, ITGB2, BGLAP,
CARD17P, SMAD7, MUC1, MMP7, PPARG, SERPINF2, EDNRA, CYGB, TRAC, BTK, IGFBP3, TNFSF13B, LGALS3, IL18, BAX, B3GAT1, LTB, SRC, DNTT, ITGA3, LY96, GLB1, ACTB, CD40LG, SMAD3,
KDR, CX3CR1, RAG1, TFRC, CSF1, CD163, TJP1, ATP12A, TRIM37, IL2RA, ATP4A, APP, NT5E, LYVE1, ANXA5, SELPLG, GGT1, TMEM140, ACTG1, TACR1, LPAL2, CALM3, MMP14, CALM2, ELANE,
CALM1, FOS, CD276, JUN, HSPA9, LTA, GLS, CTSC, FLT1, SEBOX, CTRL, KRT18, TNFRSF1B, PPCS, NFKBIA, TBX21, HMOX1, CXCR5, TPT1, FGD1, TLR5, CR1, GABARAP, CALD1, CTSB,
LARS1, GLS2, CST3, SYK, KITLG, G6PD, CCR3, ANXA1, TLR3, CCR6, CSF1R, TNNT2, MACC1, MLX, SLC36A4, TNFRSF11B, DNAH8, NME1-NME2, CD9, HRH1, MMP3, STAT3, IRF6, AFF2, C3,
CD93, CD8A, CAMP, WFDC2, CCL4, MFGE8, IL33, MTHFR, F7, SCARB2, PLA2G2A, TNFRSF1A, SIRPA, CCL21, CD36, CTSD, LPL, FEV, TSLP, KLKB1, LALBA, ITGB3, STAT1, NME2, SPP1,
THBS1, HBEGF, MLANA, DAND5, FCER2, SCARB1, COX7C, TREM1, PER2, RETN, ITGB7, COG2, CDH3, CSF3, MCOLN1, GPR176, CFH, TCHH, SAA1, CHGA, GIMAP5, BPI, S100A4, CD5L, NDUFS7,
IL13, ALK, POLR1A, MB, TGM4, EPOR, MPIG6B, HSPD1, HSPA1A, CCL19, ITGB4, GAST, ARG1, LOX, CDCP1, UPRT, HAMP, CD22, TFPI, IFNB1, NLRP3, PNMA2, PAEP, MBTPS1, CD1D,
ARHGAP33, FBXL20, WDFY2, APOA2, MIB1, SLC5A8, ADAM17, TLR7, GLYCAM1, LBP, SRGN, SDC1, GAS2L3, HSPA4, TLR1, BIRC5, CCL22, IFT122, TGFB3, PIGG, SLC5A7, PELI2, PAX2, PHF20, RPAP2,
REG4, RIPK2, PRF1, CDX2, CPB2, ARAP3, SLPI, PIGR, ALYREF, DPYD, TBX1, SCN10A, PDE4A, S100A9, STAT6, CLDN4, F2RL1, GATA3, SPHK1, OCLN, F12, CXCL5, TSPYL2, HAS1, TP63,
ITGA5, IL7R, LATS1, IDO1, MBP, MMP11, ZNF622, RNASEH2A, DACH1, ANGPT2, JAK2, STAT4, ADIPOQ, LCK, RPS19BP1, MUC4, LY75, CD7, EPHA2, HK1, IL15, HLA-C, GPR32, H1-10, APOC3,
CCL17, PLA2G7, PTGS1, IL33R, PRL, DEPDC1, ITGB1, TYMP, SMPD1, PRNP, SPINK1, ITGB8, CD8B, CADM1, GAPDH, PPBP, ITGB6, TGM2, NF1, CTSL, TNNI3, RETNLB, SPARC, PTEN, NOD1,
ITLN2, CD6, TH, KLK4, RGL1, MAPK3, FCGR1A, CS, AQP3, CCL11, PON1, TNFRSF18, PTPRE, PTGES, GIMAP4, GET4, CYP2A13, ZEB1, SEC11A, TRAM1, REL, TNFSF10, EDN3, GREM2, OTC,
EHF, CXCL9, PIGK, NUBPL, CFD, CR2, MUC6, ALDH1A2, CCK, PTAFR, CCR4, TSPAN12, SPIC, PGF, TNFRSF13C, TNFSF4, COL1A2, MLH1, MDK, STAB2, PIGA, PER3, SOCS3, KAZALD1, KLHL12,
LPO, ERCC1, SPMIP8, PDGFB, ALPI, LRSAM1, ESPN, LCN2, PID1, CD207, INPP5D, PIWIL3, FCER1A, SDCBP, CTNNB1, KMT2A, BMP7, CA1, PAPPA, IFNG, HGF, RAB25, DPP7, GLRA1, MMP10,
CCND1, CPSF4, ILK, P2RX7, NPHS1, TERT, IL6R, NUMBL, CXCR4, TGFB2, FDPS, HIF1A, ANGPTL4, AVP, CDH5, PPY, ANGPT1, CTSG, RPE65, ACTA1, NR3C1, GFAP, IGFBP1, APCS, RGMA,
GIMAP1, LEPR, CD24, SERPINA1, FGFR2, TBCE, BSG, PLAUR, SCARA3, CD99, PLA1A, PIK3C2A, ANG, S100A8, KRT8, CD1C, TIMD4, HDAC10, C5, MGAT4C, SLC2A1, SERPINB2, BST1, CCR8, HSF4,
IRF1, ANXA2, MYH11, NEK8, CA10, LAP3, FLT4, ZDHHC14, CD47, TLR6, NR5A2, PPBPP1, GGT2P, RAPH1, MAPK14, RCL1, AICDA, AHR, CABS1, ACOT7, LRRC38, ADCYAP1, KRT38, AP3M2, KLK3,
SLC11A1, PLD5, SUMF2, TBXAS1, MAPK10, HOXA10, MSH2, THYN1, NDST2, TREML2, RAC2, UPK3A, LTB4R, CCL18, TK1, NLE1, VDR, LVRN, CMKLR1, BAG5, EGOT, TXNL4B, CDH17, SHD, TFF1,
WIPF2, GSR, IRF4, GIMAP6, MAPK8, PDGFRB, MITF, USF2, PTGIR, COL14A1, CTSS, MERTK, LUM, AR, CCL20, IRAK4, CFI, MAF, MBL2, HMGA2, PIP, ALLC, CYP1A1, VTCN1, IL9,
GIMAP7, PDXK, MGP, TG, SCARF1, BIK, OR10A4, EZR, PRTN3, MLN, DPP4, BCL2L1, BIN3, A1CF, TRPV1, CCL4L1, ST6GAL1, TCEA1, SVOP, GPR83, EVL, AAAS, RPE, ADA2, OR6B2,
IGLL1, KLHL17, SERTAD3, REG3G, FUT7, GIMAP8, NETO2, KCNJ13, SH3GL1, CDSN, RTP1, CD3E, IGIP, BATF3, EDN2, PHB2, HSPH1, NCOA1, IL31RA, CCT7, AVIL, XPNPEP1, DNAJA4, ASPNAT, CD79B,
SH2D3C, PIH2, PTBP2, CFL1, IL25, PGLYRP4, ARPC3, BTNL2, PIGB, THAP3, IL12A, CXCR6, MIB2, CNR2, RASSF2, IL23A, LONP1, SLC25A16, SPRR2A, ARPC2, GZMB, IGLV9-49, ICOSLG, SBNO2, RORC,
PTH1R, ZNF347, NVL, CCR9, ARMC9, IL12B, TRIP10, CALCOCO2, C1QTNF3, HGD, SF3A2, PHB1, IGKC, ENTPD2, MRPL58, XRCC6, ABCB1, PGRMC1, HM13, CLEC4C, PRAMEF6, CHFR, FARP1, RHOA, DUSP1,
GLO1, UBR5, SGMS1, PITX2, UGT1A3, CYP3A4, FCAR, PPP1R12B, PDSS1, TCN2, HSPB1, MUC21, KIR2DL1, UGT1A7, UGT1A10, UGT1A5, UGT1A8, UGT1A4, PSME1, UGT1A9, OR51E1, GRIP2, BET1, CHRFAM7A, APOC1,
GH1, IL16, SLC18A1, LDLR, HLA-G, FAT1, ITGAV, UGT1A1, IL1RAP, MAGEA1, AURKAIP1, NANP, ADORA3, CAMKV, FGF3, CHPF, CALCR, UBE2D3, GUCY2C, NPR1, MAT1A, GPBAR1, PROC, GAN, GBP2,
SPTA1, DAAM2, EHMT1, KCNMA1, PLAGL2, DEFA4, ABO, CD226, TMX1, CDC16, PRB3, DDX4, CDC42, DAPK2, KIR3DL1, HPN, NKX2-3, ACAT1, ELP1, SIGLEC9, ME3, RYR3, GGH, IL1R2, STAC,
NLRP10, CYSLTR2, MYLK, CRTAM, MPEG1, IL17F, LEMD3, SLAMF6, CLC, PDGFA, CD83, PGM1, IL1R1, FCRL4, FLT3LG, COL13A1, TXNDC17, HAND2, IFNAR1, IGHG1, PACSIN1, PRAMEF12, SHROOM3, ABCC3, CHST2,
RYR2, DYRK1B, NDUFAB1, EMG1, MARK1, EMCN, SIGLEC10, SPON2, NFKB1, HPX, LRG1, POFUT1, LRRC32, BNIP3, CDS2, INSM2, DEFA1B, CCL1, CD300A, PGLYRP3, UBIAD1, AFM, ACKR3, CAPNS1, CHST4,
VIPR1, ADAMTS20, FABP1, CD46, CFP, CBS, AZU1, DEFA1, F9, CEMP1, KLRB1
